abductor muscle
Danio rerio, ZFIN single-gene phenotypes, by affected structure or process

A muscle that moves a body part away  from the sagittal plane of the body.

Identifier: ZFA:0005269
Parent terms: is a skeletal muscle
Child terms with annotated genes: primitive pectoral fin abductor (2)
Aspect: zebrafish anatomy

Genes whose perturbation gives this phenotype (1):
- met (MET proto-oncogene, receptor tyrosine kinase): (decreased amount) met<umu7/umu7>; i135Tg ZDB-PUB-190711-9

Further genes annotated to more specific terms (1):
aldh1a2
